dephosphorylation
Homo sapiens, Harmonizome dataset GO Biological Process Annotations 2025

The process of removing one or more phosphoric (ester or anhydride) residues from a molecule. (Gene Ontology, GO_0016311)

Link: http://amigo.geneontology.org/amigo/term/GO:0016311
Set type: biological process
Association: gene-biological process associations from curated gene annotations
Measurement: association by literature curation

Genes (108):
ACP3 ALPP BTRC CTDNEP1 CTDP1 CTDSP1 CTDSP2 CTTNBP2NL DAPP1 DUSP10 DUSP11 DUSP12 DUSP13A DUSP13B DUSP15 DUSP16 DUSP18 DUSP2 DUSP28 DUSP29 DUSP3 DUSP4 DUSP5 DUSP8 DUSP9
EPHX2 FBP1 FBXW11 INPP5K MTM1 MTMR3 MTMR6 MTMR7 NHLRC1 NT5C PDXP PHPT1 PLPP1 PLPP2 PLPP3 PLPP4 PLPP5 PLPP6 PLPPR1 PLPPR2 PLPPR3 PLPPR4 PLPPR5 PPEF1 PPEF2
PPM1A PPM1B PPM1D PPM1G PPM1M PPP1CA PPP1CB PPP1CC PPP1R12A PPP2CA PPP2CB PPP2R2A PPP2R3A PPP2R3B PPP3CA PPP3CB PPP3CC PPP5C PPP6C PTEN PTPMT1 PTPN1 PTPN12 PTPN13 PTPN14
PTPN18 PTPN21 PTPN22 PTPN3 PTPN4 PTPN5 PTPN6 PTPN7 PTPN9 PTPRB PTPRC PTPRE PTPRH PTPRK PTPRM PTPRN2 PTPRR PTPRS PTPRT PTPRU PTPRZ1 SBF1 SDHAF2 SGPP1 SGPP2
SSH1 SSH2 STK11 THNSL2 THTPA TIMM50 TPTE ZNF367
